# A375

Organism: Homo sapiens
Source: Enrichr library ARCHS4 Cell-lines
Set type: genes most highly and specifically expressed in a cell line or tissue across uniformly processed public RNA-seq samples
Resource: http://amp.pharm.mssm.edu/archs4

Genes (2394):
CSGALNACT1, NIBAN1, OR2AK2, HTATSF1P2, BAGE5, S100A5, FAM131B, FLT1, CYP27B1, CCDC184, H2AC12, MVB12A, IFI16, CFI, UBE2V1P12, AARD, RNF133, WDR13, ZNF586, SLCO6A1, H4C4, KRT79, S100B, THSD7A, PTPN14,
NLRP11, SCG2, CDH12, PHC2, ACOT7, HLA-DPA1, PCDHB12, KDM4C, NPTX2, ZBBX, MRC1, CD44, OR51M1, PCDHB8, CHST6, DGAT2L6, CHRM3, NFKB1, PCBP4, PCDHGA2, ETV1, TMEM255A, ZNF648, MAP1LC3C, LIF,
ANKRD50, MYH16, H2BP2, CALB2, EIF4A1, ITGA9, PLEKHA4, TMCO1, TRIM2, EIF3FP1, KCNV2, SPANXC, TFAP2C, QRSL1P2, HSD17B3, DNAH2, OR51I2, PDE10A, OTUD7B, RNF175, TMX4, TNS2, SCRN1, FRG1KP, SACK1A,
CHRNA9, DOCK2, FAM20C, BCAR3, ITGA2, EXTL1, PCDHGA7, LETM1, EMP1, NPM1P43, KIFC3, NALCN, SLC25A24P2, FOXN3P1, ITGA3, MEOX2, TMEM200A, DYRK3, SNTB2, CLEC2B, ADORA1, TRIM51, SLAMF9, PCDHGB1, CACNG6,
ZFP28, F2R, ZCCHC18, MTAP, PRSS33, TRAM1L1, SLC26A4, CDC37L1, PHACTR2P1, HOXC12, SUSD5, SPRED1, MMP2, MRPL53, TOR1AIP2, RASA3, ZNF729, DUXAP9, AMACR, PTGES, PRSS12, SLC6A15, SALL1, NID1, CNTN3,
ARMC9, SCFD2, OR8B9P, PPFIA2, HSD3BP4, ARHGAP31, SSR2, AKNAD1, ADCYAP1, HSD3B2, GDNF, EDN3, PCMTD1P3, NHS, PARP10, IGF2BP3, GNAO1, GZMB, PKIA, CRACR2A, SULF1, RILPL2, VAMP5, COL4A1, TRHDE,
RPL21P75, RNF125, LPL, LHX8, ADAMTS16, TRIM80P, SAGE1, MRPL24, FCRLA, PDCL2, MTATP6P15, PAWRP1, PCDH10, CLIP4, PRKG1, OR51B2, FLG2, TLR6, MAK16, DDR2, H2AC7, ACTBL2, RBM17P3, MYH3, OR2L1P,
BNIP3P39, KYNU, CHMP2A, ADGRL4, POTEM, TET1P1, UBBP3, GPRC5A, GNG11, ADGRG1, CD1D, XAGE1A, KIFAP3, CT45A7, DMRTA1, TBX18, CUL4A, USP11, CAPN5, LPAR3, PTPRD, PCDHA10, TPM2, SEMA3E, EGR2,
RPL7P58, PDCD1LG2, IGSF9B, STRA6, MAGEB6, PCDH9, IRS2, TGS1, ERRFI1, ASS1P1, GAPDHP32, MIA-RAB4B, CSAG1, DUSP5, ERCC1, ZNF676, CRHBP, ZNF788P, USP53, GJB3, ANKRD30A, FAIM2, OR7E104P, HOXA4, KRT8P12,
TOMM34, SATB1, SUCO, CEBPZ, TFAP2B, MYH15, RECQL, EFL1P2, BICD1, LSP1P3, ZNF697, TWIST1, ADAM19, H4C14, OR8B6P, SSX2, ARHGEF28, CATSPER1, CPN1, BMERB1, EXOC5P1, PRR20E, TPTE, H2AC15, SPATA6,
VGLL2, NECTIN3, S100A2, ZP1, RNF225, PPP1R17, VTA1P2, BEND4, PCDHA3, PTHLH, ZP4, H2AC19, OR8A1, ANKRD54, TGFBI, TRIM64EP, RIMBP3B, COL5A3, SGCA, MS4A13, KIAA0040, WNT5A, XG, TRIB2, INPP4B,
HBE1, RPL23AP68, MS4A5, SP140, NR0B1, TBX10, NALF1, GRM8, USE1, TVP23CP1, HOXA2, BMP8B, MAGEA11, H2AC20, LAMB1, UGGT2, ABCC2, SMO, CCNA1, SLU7, MED15P6, HCN1, MMP13, FHP1, ZBTB38,
KCNH5, ENPP2, HSD3BP5, PRKCE, FABP7P1, H3C14, SHISA4, CXCL1, TATDN1, PCDHGA1, TTPAL, TNFRSF25, TENM2, AFAP1L2, CC2D2A, ACOX2, HMGB3P7, SMARCE1P2, LRRK2, GLI3, ZNF300, ANKRD30BL, FKBP10, MTND4P29, SRGAP2,
GPR176, TRAPPC4, SSX2B, INHBA, ST13P11, GPNMB, EPHX3, CCNJL, PRAME, SYT14, SLC44A1, RXRG, ITGB3, AGGF1P3, BST1, ABHD13, PCDHB19P, TAFA3, HHAT, HLA-DPB1, ACTL10, FGFBP2, HNRNPA1P56, HEATR1, TXNRD3,
IFFO2, NBPF14, IL11, IFNWP19, GTF2H3, PCDHB4, GDF11, BARX1, RAP1BP1, MUC15, FEZ1, MYO1E, MOXD1, FAM216A, DDX6P1, SYF2, FAM218A, H2BC8, SLITRK2, ISG20, PCDHGB3, CPA2, ME3, FHOD3, FUZ,
ROPN1, RGS4, BFSP1, SLC1A3, ZFHX4, TPTE2P5, NDUFB4P10, TLR3, CAMP, MYH4, TMEM17, PATE3, PABPC4L, CXADRP3, CXXC4, IFIT2, HPDL, FSD1, ASCL5, HLA-V, RPSAP28, MFAP2, ADRB2, HSD3B1, EEF1A1P27,
NOX3, NF1P8, ZNF469, FZD8, FRG1JP, SSUH2, FTO, CPNE8, MTX3, UTP14A, SNRPCP19, TMEM158, CACNG8, KLHL9, MAGEA10, SLCO4A1, CACYBPP2, JAM3, ZNF124, ETV4, IGSF3, MICALL1, PARP4P1, PCDHA4, DEFB124,
CFL1P4, RORB, PUS3, WDR5B, OR4F15, PCDHA2, CHMP1B2P, ZIC1, STK17A, ZNF365, SPATA31D1, ESM1, MOCOS, AMOTL2, CLPSL1, RAB38, TLR4, ZNF717, SACS, DZIP1L, FAS, GLIS3, FAM78B, FAM47A, H2BC3,
ZIC4, FRMD4A, LRRC49, ZNF85, AMOT, IL24, ZNF354C, CASP4, GTF2IP6, SPSB4, SYT1, DUX4L27, ODAD4, SLC8A1, H3C1, SMARCE1P1, BNIP3P38, ELMO1, B3GALT2, TNFRSF11B, HCG4, FAM20A, PPP1R2P10, C1QBP, ASB9,
PRKAR1A, ATP10A, AFAP1, SLITRK6, CAVIN1, RPL17P19, SUCLG2P4, ACTBP7, CLK3P2, RCAN1, BIVM, DCAF13, SPATA31C1, WFDC3, EXOSC2, FEZF2, FAM32A, THEM4, CNTN5, CCL28, SGCZ, AEBP1, GGTA1P, PLCG2, TRPC4,
LBX2, SLC43A3, GORAB, S100Z, SEMA3C, CPA4, MTUS2, KDSR, TRPS1, SPATA31C2, TAGLN3, ADGRE1, SMU1, GJA5, DAOA, BAGE2, METRN, NDN, ZNF671, H3C13, ZNF521, CD200, GXYLT2, PCDHAC1, MYBBP1A,
CD109, NCAPGP1, SLC45A2, KLF9, ETS1, LOXL2, FGF14, FRG1EP, MGAM2, PRR20C, MDGA2, SERPINA5, ADAMTS20, PDP1, GOLGA7B, LCTL, H4C6, INMT, NF1P11, KRT18P54, TICAM2, PCDHGA4, SLC2A13, ESPNP, INSYN2B,
NT5E, SH3TC1, HYLS1, NPM1P52, RAB7B, PCDHA9, ITPRIPL2, SPANXD, RPL5P13, CHRDL1, PPP1R1C, GPR162, NLGN1, TPM3, ZFPM2, TUFMP1, ZNF737, MELTF, OR1J1, HLA-DRA, QRSL1P1, CYB5D2, CTSK, RIMBP3, DUX4L35,
PHLDA1, TK2, SLC35F1, LAMA2, SLC4A1APP1, HOXD9, MAP2K6, CATSPERT, PGBD4, SERTM1, TMEM200B, NES, FREM2, OR7E122P, TMEM229B, TUBB3, AKT3, CAVIN3, PCDHB17P, R3HDM2P1, IFNE, CSF2, PLOD3, LYPD1, MARK1,
S1PR5, SPATA13, TNFRSF21, PCDHB15, NDP, GRM5, HOXC10, ZNF462, GNE, FLRT3, GEMIN6, F2RL2, CFHR3, DYNC2H1, ANKH, FAP, CEP164, GPR161, KRT14, KIRREL1, MARCHF10, AXL, COL16A1, SUMO2P7, ZNF860,
TRDN, GABRA3, PRR20D, FXR2, EIF4A1P10, TP53TG3D, CACNA2D1, TRIM53CP, CPXCR1, ARHGEF2, EIF4A1P4, EMILIN1, H3C15, SLC20A1, SMIM21, ZNF814, ATP8A2P1, SLC9A7P1, H2AC21, MEGF10, ZNF594, APBA2, INKA2, ZNF883, COL6A2,
ZNF354B, H2AC14, MAGEC2, PDHB, CNIH3, FAM90A1, TOR1AIP1, MTCO2P15, THUMPD3P1, IL19, SSH1, FAHD2P1, ZNF334, SNX25P1, OR8G2P, SH3KBP1, RGS2, DPP3P1, CEND1, PDGFRB, ING1, MBL1P, FARSA, EMILIN2, HNRNPA1P18,
UBE2SP1, RBM8A, ZNF347, FBLL1, PALM2AKAP2, DKK2, KLHDC8A, GPR25, ZNF844, HOXC13, S100A1, FGD4, OR2L2, CEP170, SPCS1, HOXD8, GLUD2, ABCB9, PLPP2, RMDN2, PRR20A, THNSL2, CNBD1, CMTM7, GAS7,
FAR2, ACADVL, HLA-DRB1, C1QTNF3-AMACR, TEX10, ANKRD30BP2, RNF148, PRRX1, TMEM33, GULP1, ROBO4, FBP2, HTR7P1, OAF, SLC37A2, TINAGL1, NTM, FHL5, IFT38, TUBBP8, GSC, ZNF208, BMS1P13, CDR1, NXPE3,
ATP8B2, THBS1, CLIC4P1, GFPT2, AGGF1P1, MOB3C, TREH, CT45A5, PRDM13, RNF180, MAP9, PRELID3B, CDKL4, RELL1, GRIP1, NFATC2, BNC2, RSL24D1P8, GPAT3, RAB13, BCHE, SIGLEC17P, RPL22L1, RNF135, GCNT1P4,
OR7E101P, METTL27, NIPAL4, DDX19A, PCLO, ALG1L10P, ABCA6, AGTR1, EPHA7, PPP1R1B, ITGA1, ACP6, ZNF257, EID1, ALKBH8, COL22A1, MORN1, IFNA13, FMN1, H2AC25, ANO1, ADAM12, OSBPL10, SH3BP5L, AQP7P2,
IGHVIII-38-1, VN1R5, OR8B8, SLC2A3P4, AASS, OR8B12, CHST1, HOXC4, ZBTB8OSP2, GABRB3, SPTBN1, BOLA3P3, FRG1HP, MTCO2P16, FCRLB, SGK1, SFXN3, CCDC85B, TMEM74, IGFBP3, COL8A2, NNMT, VGF, CHL1, PLEKHA5,
STUM, CHRNA6, EVA1A, SLC34A1, PSMA6P2, PPP4R3C, RNF20, FIBP, ROPN1L, CD24P2, CDH8, ZNF962P, CORO2B, SHROOM4, ABCA10, PLEC, SH2B3, RAB9B, KCNA4, SKOR2, PRAMEF15, SUMO2P1, THSD7B, SSU72L6, BSCL2,
OR8B1P, CTHRC1, ADGRF1, COL4A2, CYCSP6, THADA, AQP7P1, NKX6-1, ITGA10, WNK4, OR2L8, NEGR1, NTSR1, HERC2P8, ZNF300P1, HSD3BP3, ZSCAN5A, CAMK4, CT83, HAS2, ANKRD31, RUNX3, SLITRK1, VN1R85P, MCAM,
ISL1, SOX5, BDNF, USP12PX, TIGD4, IGFBP2, ZNF536, STAC, OPRD1, PI15, OR51B4, RNF144A, ZCCHC24, DNAJC14, DDX49, MAF, ENSAP1, GYPC, GIMAP2, SPANXN1, PACRGL, SINHCAFP2, MSR1, COP1P1, ANGEL2,
EIF5P1, SDCCAG8, PHLDB1, LIPK, SLC25A24P1, IFI44, PHYHIP, BIN3, MAGEA12, CALHM2, LOXL4, SMN1, TENM1, HOXD13, ATG101, MDFIC, MAGEA4, PLXNB3, PRKAG1, PCDHA11, ECM2, TNC, GPR55, S100A16, HNRNPA1P46,
ANK2, H1-5, CCDC33, SMC5, UTP6, ANKRD37, AP1S2, LRIG3, MMP19, QRFPR, PCYT1B, PYROXD2, RGL1, MEIS3P2, SH3RF3, ATP8A2, DENND2A, MTND1P8, LRP8, MCF2L, SLC6A10P, TM4SF1, SLC14A1, ZNF730, PLP1,
ARPC5, SYNE3, MAGEA2B, OR8D1, FOXF2, BNIP3P29, ROPN1B, GRIK2, SCO1, GPC6, ITGA4, PTENP1, FLI1, NHSL1, LMNA, CHIAP1, HARS1, SMYD1, CNST, FBXO27, TUBB8P1, IL37, RPS2P25, LGALS3BP, EIF1AXP1,
CHSY1, GRIA2, H2AC4, PCDHB9, SH3TC2, SLC50A1, CCDC181, PRDX1P1, ELAVL2, PRPF19P1, S100A4, ZFP69B, CTSC, NPAS2, ZNF492, DSCR8, GCOM1, TXK, COL9A3, GDPD4, PSMC1P6, L1CAM, SH3PXD2A, GNG4, TRPM8,
REP15, HERC2P4, DGKG, B3GNTL1P1, RPSAP52, SERBP1P3, MYH1, DMBT1, INPP5F, EIF3G, FLRT2, YWHABP2, DRAP1, DTX3, GRAMD4P2, PKNOX2, TPTE2P1, RPS27L, MPZ, MAGEA1, MFSD2A, HNRNPA1P71, TGFA, DCAF8L2, BACE2,
LZTS1, CAV1, ZNF486, POLR3D, SLC25A5P4, DNMBP, ANKFN1, STEAP1B, ABCA13, CHCHD3P1, MOK, POLR2C, NCOR1P2, HNRNPH1P3, TAC1, OAS2, MFSD12, OR6L1P, BMP2, PLA2G7, FAM201B, RBM43P1, ANKRD28, FAM20B, CFAP91,
DDO, NIP7, SNED1, CCSAP, MATN4, ROS1, PDE12, MGP, LHFPL2, OR8D2, UHRF2, HOXB8, SNURF, SUCLA2P2, ZNF625-ZNF20, MRC2, SV2A, HERC2P10, HS6ST2, H3C12, LRRC53, DALRD3, PIBF1, H2BC9, EIF4A1P6,
IGFN1, ARHGEF6, PACSIN3, VCAM1, NF1P10, HIVEP3, KDR, ZNF532, PA2G4P4, SPRY4, NFASC, ADAMTS12, ZBTB32, PMEPA1, TEX36, CHIC2, SNX7, HLA-DRB4, NIBAN2, MAML2, ZNF702P, HYI, KLF14, PCDHA13, LDHC,
SPANXA2, GSPT2, TFPI2, SIRPB1, ZNF681, MYO5A, SLC27A1, FBN1, CTSZ, ZNF826P, TRL-AAG2-3, HNRNPA1P29, LIMCH1, IGFBP6, CERS1, PHLDB2, KHDRBS2, CMAHP, RNF41, SOX11, ADAT1, ZNF355P, PFN4, HOXD3, TFPT,
GMFBP1, TMTC2, ABR, CYSLTR1, MAGEB18, TPTE2P6, AK5, SNX21, ZNF724, ANGPTL2, MAGEA3, VSNL1, SYT11, FRMD4B, DDX59, RPL23AP32, KMT5AP1, FBXL5, PPARG, WDR54, SCG5, RUVBL2, ANXA1, GTF2IP8, ITGB8,
H3C8, PTX3, NKIRAS1, MTCO1P28, CNTNAP1, NMNAT2, DZIP1, SRPX2, CALHM3, H2AP, BMS1P9, SCHIP1, NAP1L3, CCN6, DLX1, SGCD, SCARA5, FERMT1, NOC3L, BNIP3P3, VMP1, BGN, LGALS1, CREM, OXCT2P1,
CTLA4, ARHGAP4, PCDHA8, MYH2, LURAP1, EVI2A, PFKFB4, OR6F1, BRINP2, H2BC26, IFNA1, PCDH18, MTATP6P16, PCNX2, OR10D3, OR51B6, CT45A10, RPS6, OR6L2P, RPS3AP23, EYA4, FUT9, DPYSL5, NAP1L4P3, MYH13,
H4C5, SERPINB7, ECM1P1, VN1R71P, PELO, TP53TG3, RPS20P31, IFNWP2, TMEM244, ARSL, GRM7, EXOSC3, B3GNT7, PPP1R26P1, POTEG, TFF2, CCN3, CSPG4, AK4P3, AMOTL1, ARL4C, RPP25, PROCR, MTCO3P15, ANKRD30B,
LRATD2, CLNS1A, GAGE12C, NXF2B, KRT8P4, ALDH1A3, ZNF518B, ADSS2, ST3GAL5, ALG1L2, IL27RA, ZNF658, H4C16, AHCYP3, CYP27C1, RPS4XP18, TSR1, VSTM1, OR51I1, EDNRA, B4GALT6, RPGR, SPRY2, ST3GAL4, GNG2,
EPDR1, ANKRD34A, TCEAL3, CCNYL2, GABRA5, OR8G3, HERC2P5, DPY19L2P1, TSC22D1, MYOZ2, PLAT, LEF1, THOC5, ZNF726, NAA11, RNF145, BAIAP2L2, CCDC140, ADGRE5, CT45A6, OLFML3, OR51J1, PRTG, OSBPL9P4, STC1,
TBX20, HAPLN3, NLRP3, ERVW-1, HPS5, OR14K1, HOXB2, IGHV3-41, NPM1P27, SAMD9L, LRRC73, NIPAL3, UBE2QL1, GTF2IP2, CDK14, KRT81, COA1, ARNT2, RBM46, EMG1, SUMO1P3, CTSF, PARP8, ZNF551, CCNO,
COTL1, NAP1L6P, EMB, ZNF69, FLG, KISS1, FTSJ3, AVPR2, SYDE1, PPEF2, TLX2, SLC35E4, OR2X1P, HRCT1, FAM3C, UNC5D, AGGF1P2, ANO5, LENG9, ZNF299P, HECW1, H2BP1, NOC2L, GAPDHP51, ADAMTSL1,
SLC5A12, SPESP1, WWTR1, ZNF626, RXYLT1, MED15P7, XIRP2, FDCSP, KCNQ5, SLC30A7, AZIN2, MIMS3P, MCF2, YRDC, STK32B, DNAH9, FRMD3, CNN2P10, KIF21B, GLYATL1P2, PREX1, QPCT, H2BC14, CTBP2P1, ITPRIPL1,
ULK4, LIX1L, SLFN5, CYCSP41, CD33, MEIS3P1, COX17, PAX9, MLLT11, WDR38, PKD2L2, NOL6, NEK2P2, NEFL, C2CD4D, IL7, MTND2P26, FXYD3, DUSP23, RIBC1, SERTAD4, EPHX4, SPAG8, CT45A1, HLA-DOA,
PPIAP15, PPP1R8P1, PDZD2, TRIM48, DCUN1D5, DHX58, TRIM64B, TMEM121, SSX4, CHST11, CSAG3, PLAA, HOMER2P1, SNX27, ZIK1, CNPY4, IGKV1OR9-2, RGS21, RPL21P129, ZNF141, ELK3, RPL7P50, TIAM1, OR4F28P, PCDHB2,
ZNF791, OXGR1, MAU2, STARD13, PLPP7, POMGNT1, MRPS36P1, ART3, NOTCH2, H2BC7, CCDC144BP, RPS8P6, MRPL20, WDR72, HNRNPA1P65, TP53TG3C, PTCHD4, RASSF8, FMN2, PANX3, SHC4, KIAA1755, PIK3C2G, H3C3, RPSAP11,
POTEE, CNR1, BNC1, ARHGEF9, YPEL4, MLKL, SPP1, ASIC2, IPO8P1, PDZRN3, IGKV1OR-2, DNM1, ARHGAP12, OR8B5P, TRIM53BP, GLRB, MITF, CDH19, BCL2L12P1, SYNM, ZNF43, RARRES2P4, TPPP3, PYGB, CBLN1,
ANKRD42, PTPRZ1, HTRA1, SETP21, HDAC9, BDP1P, TSPAN31, RASAL2, COL19A1, TRAF1, STK32A, OR8F1P, SFT2D2, MVP, AKAP12, GNG12, ITGA6, CARS2, MEI4, PDGFRA, XAGE1B, ACTG1P18, FCGR2A, ACTBP8, METTL15P1,
TATDN2P3, OR8C1P, THSD4, MRPL49P2, ZNF385D, SNAPC1, PLAUR, LPCAT2, TRIOBP, LUM, TASOR, DNM3, KCNMA1, NETO1, PLK2, HAUS6P2, MIA, GPATCH4, CNTNAP3, SCAND3P1, GDI2P2, GABRG2, CSPG4P13, MMP16, ABL2,
AP1M1, MRPL45P1, MOCS3, RFPL4AP3, CEP97, KIF1A, HAPLN1, BTF3P7, LSAMP, ZNF98, MRPL35P1, ERBB3, EHD3, PAGE5, NCAM2, FGF1, SNRPEP6, GRIN3A, ATP5F1AP8, PCOLCE, BTBD19, TMEM47, CNOT6LP1, CAMSAP2, PLCE1,
CTAG1A, MICU3, TMPRSS5, EPHA4, LHB, CRISP2, ENKD1, EPS8, MX2, MKRN9P, EDNRB, RXFP3, PLPP4, GPR62, SLC16A5, OR51K1P, CBX3P7, KLHL42, PCOLCE2, DISC1, GABRA2, HOXA10, FBXO32, LRRIQ1, ZNF287,
RGPD2, CRIM1, H1-4, MRPS10P2, MAGEA6, POLR2F, STPG2, RBBP4P1, DHX8, COPZ2, BOD1L1, DUSP4, CADM4, HRNR, ZNF502, GRID2, PPFIBP1, H2AC8, SNRPB2, CEP85L, ST8SIA4, DPYSL3, SF3A3P2, GPX1, PCDHB7,
TP53TG3B, PCDH17, EIF4EP5, TIMMDC1, MYL6P2, AHCTF1, CNTNAP3P2, VCX2, SAMD15, OR2T33, GPN2, SYTL2, CDC42EP3P1, IGHV3-42, HDAC1P1, EOGT, GPR151, CADPS, TRIM49D2, ACTG1P21, SPINT4, ELOVL4, NLRP5, SLC17A9, HTR7,
FRMPD4, CAPN14, GRAMD4P7, CNTNAP3B, FST, PDCD11, OR8X1P, SLC26A2, PADI3, CENPIP1, CCND1, HPCAL1, ARAP3, ANPEP, GPATCH2, LHX1, RPSAP31, ASTN2, ERO1B, OR2T32P, ACAN, MET, ZNF324B, PLIN2, OLIG2,
FZD1, COX7B2, ADAM23, MCIDAS, MGAT2P2, TRMT6, POPDC3, ZNF829, FMNL3, RAMP1, GJA3, TRPM3, EDEM3, OR2L9P, KCTD8, ADGRL3, CLMP, WDR74, GAPDHP33, OR8B3, IFIT3, EN1, PYGO1, LHX9, GPR15,
ZNF490, HOXA5, MAB21L1, ST3GAL6, MRGPRX4, DNAAF4, PRAMEF2, MED15P1, LEMD1, SDHCP1, OLFML2A, PCDHA5, TRIM23, BNIP3P22, ZNF772, PABPC5, ELMOD1, RXFP2, BCL2A1, PSMB8, C3AR1, MALT1, NRN1, CCDC51, ZNF625,
POTEI, OR2T8, MMP1, TENT5B, SHISA2, LMCD1, BTF3P14, RYR2, H2AC11, SLFN12, SLC5A4P1, NF1P6, PCDHGB9P, H2BC18, ADGRL2, G3BP1, DOCK4, SIRPD, CNP, BMS1P21, LRP6, CTAG1B, ARAP2, DRD2, SPATA31D3,
SARM1, VDAC2P2, ASTN1, SALL4P1, H1-9P, PCNPP3, PCDHB10, OR8B2, TNFRSF12A, ABHD17C, HLA-DMA, CXCL8, RPSA, RPL26P9, PDE4B, CRTAP, GALE, PDK4, OR51Q1, CRISPLD1, FAM120C, IL1RAPL1, ENG, APOBEC4, LINGO2,
GEM, SSX4B, TBX3, PRNP, FREM1, ABCB10P1, PTPN22, E2F6P1, ARHGEF40, MED17, ZNF709, HLA-DQB1, LAMC1, SMPD4P2, FAM86DP, SP3P, PCDHAC2, SLC16A4, CD27, FOXD3, CEMIP2, TMEM161BP1, LDHAL6B, EVX2, TFB2M,
SNRPN, PHEX, TNFRSF19, MAML3, WDR83, HMCN1, CT45A3, B3GAT1, DUSP6, CDH10, CD70, XKR6, EGR3, PGAM2, WIPF1, LOXL3, UGT2B7, MSANTD4, HLA-DMB, LRRC17, CD96, NF1P7, RPS2P24, SYNE1, OR51B3P,
NKX2-4, LYPD8, SEMA3B, DIS3, KIRREL3, HOXA1, MAPK9, PRG4, CHRNB2, E2F6P3, SOX2, NBPF6, IER5L, HMGA2, GPR153, SNX32, PHLDA3, PRAMEF1, ARHGEF1, FABP6, GAPDHP55, IGHVII-44-2, PDLIM4, NBPF9, DKK3,
DUX4L46, MPP4, GALNT14, USP41P, PUM3, CTNNA1P1, ZNF285CP, IL31RA, GSTM1, PATE1, FRMD8, SCN2A, VCX3B, EYS, HOMER3, RBM17P2, RIN1, MAGEA5P, LTBR, HLA-DRB9, H4C2, BCAN, CSAG2, COL5A2, NKX2-5,
TRIM49, ZPR1, KRTAP21-1, CFAP54, TRIM58, SEC14L4, TREX1, ZNF440, TMPRSS15, EXOSC4, BNIP3P4, TRBV7-3, MTCO3P16, SETP1, LYST, TM4SF19, POU3F2, TRIL, NF1P4, MAP3K12, HAND2, TNFSF9, POSTN, H1-1, CLVS2,
AJAP1, PMPCAP1, EPHA3, GDF6, PTPRG, FSCB, PNMA8A, CNTN6, ISY1, IGFBP7, NKX2-3, AGMO, SLC1A1, SSC5D, SRGAP2B, ZFP42, UBASH3B, KCNN4, IK, LY6K, MAP1LC3A, CD74, ST6GALNAC3, PDE3A, PMF1-BGLAP,
RPL32P14, M6PR, IL1A, SPTBN2, TRUB2, TUSC1, NELL2, SMUG1, PTPRO, PPM1M, SMURF2, BABAM1, USP43, SOHLH2, RPL26P3, TENM3, HOXC5, FGFRL1, AGA, ADAMTS3, CYP27A1, IGHVIV-44-1, KCNH8, RTL1, IL7R,
TMEM14EP, LPXN, S100A3, GOLGA2P9, EPHB2, DKK1, OR8Q1P, ARSJ, KRT6B, CHCHD3P2, GNAI2, BMS1P8, RAB26, HMGB1P12, GAPDHP14, BMS1P10, RAB34, OR52D1, ZNF781, SLITRK4, ZBED8, SNTB1, ZNF229, HS3ST3A1, INTS4P2,
LAMA4, FAM90A27P, HCG4P7, EN2, RAB39A, GBGT1, AFAP1L1, USP24P1, IGFBP5, OR3D1P, LRAT, PITX2, MMP14, GAP43, PTN, CD274, AGO3, HLA-DQA1, VCX, SLC4A7, TM4SF18, TXNP1, NYX, RPL36AP15, PCDHA1,
FBXL7, EFCAB14P1, GPR158, HGF, RGS16, ALPK2, CEMIP, CITED4, WDR17, BNIP3P16, VWA5A, LDB2, YWHAEP1, ZNF682, RPS23P7, PGAP4, RPL23P10, ME2P1, MRI1, FABP7, TAF1A, TMCO5B, TRMT112, DTX1, HAO1,
H3P4, NEDD4, HOXB4, CDH13, TRIM53AP, RGS8, CSKMT, CHGB, ALK, EXOSC6, EPHB1, CICP8, VIT, IL1B, TAS2R13, ANO3, RPL38P4, ZNF849P, EYA1, AIM2, SVIL, RPL13AP20, ARPP21, LYAR, IL33R,
KCNT2, DPYD, OR8G5, CTBP2P8, EBI3, H2AC18, TMT1B, TRPA1, ADPRH, PFDN2, GAGE12H, PTPRN, MAGEC3, REM1, PDE4D, VEGFC, VAT1L, BRSK1, H3-7, RPL21P13, ZNF812P, ATP6V0A4, H2BC13, TRIM9, CDH2,
NEUROG2, UBBP4, CNRIP1, PKHD1, SNX19P3, ARL14EPL, IFNA8, GSAP, NUS1P1, S1PR4, EGFLAM, CHEK2P2, NAB2, ZP3RP, FRMD5, DCSTAMP, HDX, ZNF725P, PRPF4, KLRC2, POLR3G, FAM133A, AKR1C7P, TRPV4, MANSC4,
SPRED3, SPOCD1, SNAP25, MAGEA2, CNKSR2, NKAIN1P1, GJB1, HOXB13, ATP10D, SEMA3A, BNIP3P17, ITPKB, MED15P9, RPL7P16, ZNF728, CERKL, TENT5D, ZNF723, NOTCH2NLA, VDAC1P10, DNAAF11P1, GOLGA2P11, SULF2, GTF2IP3, AGO1,
DEPDC7, OBSL1, GNGT2, TRIM49C, RLBP1, GAGE12D, OR10A5, PSMD4, GAGE2A, CADM3, USH2A, PLEKHG5, PDE1C, TIMP3, SLC4A3, SRP9P1, GOLGA2P2Y, RGS7, ZNF91, BAALC, TMEM223, BLZF1, OR8B4, DUSP10, ALPK1,
POMZP3, OR8B7P, GALNT13, SHC1, SLC24A3, PRAMEF20, RPSAP25, KLHL21, FOSL1, CCDC102B, PRAMEF8, PAX3, GSN, NRP1, DCPS, ZNF560, NEK2P4, UCN2, SPOCK1, GAPDHP27, MUC5B, HR, DPPA2, FUT8, PCDHA12,
RAC1P9, ANKRD26P3, AACSP1, ITPRID2, NFYAP1, RPS15AP25, FSTL5, H2BC27P, NPM1P49, SRSF1P1, CFAP126, VENTXP3, UQCRBP2, KIF6, EMBP1, SLCO1B1, PLTP, HSPE1P21, SOX5P1, THBS3, SAMD9, DYNLT3, H4C1, PCDHGC3, AHR,
ZBTB18, PCDHB16, GTSF1, UBR1, SNX6P1, CD93, PPP2R3A, CCDC144NL, TRIM43B, RPL23AP76, BLID, RUVBL1, GPX7, KIAA1549L, FSIP1, SH2D1B, SORCS1, SHQ1, NRSN1, VCX3A, OR3A3, RASL12, SLITRK5, KLHL31, MTND1P36,
COL6A1, OR5AW1P, NOX4, P2RX6, ZNF587P1, APOBEC3G, SPARC, WT1, WDPCP, VENTXP5, CNTLN, S100A6, PCDHB5, THBS2, IMPDH2, ZNF608, CYP4X1, PCDHA7, MMP8, NDE1, FAM90A28P, GRAMD4P3, TMX2-CTNND1, GRAMD1B, TSNAX,
NAT16, PITPNC1, GATA4, SERPINE2, DAAM2, H2AC17, PCDHGC4, EIF2AK4, CNTN4, JAKMIP2, RPL12P19, PCDH20, LPAR6, ANGPTL1, ZNF90, OR8G1, SYTL5, SOD3, GLMP, GPSM1, RND3, PHF2P2, ADAM22, BRD7P5, GPX1P1,
MYH8, FOXD1, CTSW, H2BC10, TBC1D19, RBMS3, H4C11, TTLL6, CSAG4, KCNN3, RPL32P33, HS3ST2, LCN1, NGFR, ZNF45, DUSP12, LYPLA1P2, MC4R, EBF3, NLGN4X, H1-3, SEMA7A, GGT4P, KRT9, IER3,
LRFN5, IFI35, PES1P1, NRG2, CTAGE16P, RBPJ, ORAI2, INO80B-WBP1, OR2W3, CNTNAP3P5, TRPM2, PMP22, RTP4, NRXN1, MIGA1, HDAC1P2, H3C7, SPANXA1, ITIH6, TRPV2, BNIP3P27, PDLIM1P3, APOD, MSC, SPTBN5,
ZNF454, IFIT5, TLE4, SOX10, SLFN11, MRPS23, STK10, ZFP37, SFRP1, CUBNP2, NT5C, PHB2, OR2L6P, LRP1B, APOBEC3H, SLC5A3, NBPF5P, COL9A2, ZFHX3, ANGPT1, ZNF804A, OR2L5, RAD1P2, NPM1P8, OR1AA1P,
ELOCP18, GSDMD, HMGB1P21, IL10, PSMB9, HSPD1P15, CIITA, CCDC102A, ACP5, NMD3P1, ZEB2P1, LRRC4B, CCDC188, ATP5PBP7, PAGE2, ATXN3L, SERPINB8, PCDH15, OR8B10P, MYO5BP2, COL13A1, VIM, GBP2, SERPINA3, PKMP2,
BPNT2, WDR3, INAVA, HSD11B1L, ZDHHC20P4, ZNF513, IGKV1OR-3, ZNF738, MYOF, PCSK1, KLHL33, DOCK5, NACA, HAUS4P1, KCNG1, EIF4HP1, MAPK6P2, TBX2, ACSS3, S100A13, DBNL, OR2L13, AMIGO2, MCL1, ISLR,
HAUS6, FOXR2, SNX30, FAR1P1, SCNM1, RRP12, SORBS2, SFMBT2, KCNIP4, POTEF, CDC42EP3, ABI3, ROM1, EHBP1L1, NFU1P1, BNIP3P30, FRMD6, EDA2R, SRPX, SPANXB1, DCBLD2, BOLA2, TRIM49B, BLOC1S6, ZNF727,
FAM78A, SLC35G2, IRX1, PXYLP1, MKRN5P, SHROOM2, ZNF506, ETV3, MGAT2P1, DPY19L2P2, INTS6, FSBP, EPHA2, SLC16A7, DNAH14, THAP12P7, ZNF876P, PCDHA6, OR10AE3P, PRR20B, TPM3P7, EMC4, GJC1, TSPAN11, PCDHB18P,
IL13RA2, PCDHB6, FEM1A, CD247, POTEH, SLAMF7, CSMD3, RPL23P4, IFFO1, H3C2, STAMBPL1, KCNH1, ALX1, STX1A, DMRT2, PRAMEF12, TRIM51BP, AKAP8P1, SNRPEP2
